Organism: Mus musculus
Source: miEAA, miRWalk GO mature

microRNAs (25):
- mmu-miR-34b-5p
- mmu-miR-15a-5p
- mmu-miR-291a-3p
- mmu-miR-26a-5p
- mmu-miR-291b-3p
- mmu-miR-425-5p
- mmu-miR-7b-5p
- mmu-miR-295-3p
- mmu-miR-124-3p
- mmu-miR-9-5p
- mmu-miR-503-5p
- mmu-miR-106b-5p
- mmu-miR-30e-5p
- mmu-miR-181b-5p
- mmu-miR-155-5p
- mmu-let-7b-5p
- mmu-miR-19b-3p
- mmu-miR-93-5p
- mmu-miR-223-3p
- mmu-miR-340-5p
- mmu-miR-133a-3p
- mmu-miR-24-3p
- mmu-miR-302d-3p
- mmu-miR-375-3p
- mmu-miR-294-3p

microRNA set: GO0009411 response to uv
